Organism: Homo sapiens
Source: Harmonizome dataset GeneRIF Biological Term Annotations
Set type: biological term
Association: gene-biological term associations from literature-supported statements describing functions of genes
Measurement: association by literature curation

Genes (45):
ADH5 AKR1D1 ATM CDK2 CHAT CRAT DPP4 FAM161A FGF23 FOS GAB1 GRB2 GYPA HBB HMGCS1 HMGCS2 HSD17B1 IL2 IRF4 JAG1 LHX9 LMX1A LSR NEWENTRY NKX2-2
OGT OLIG2 PAH PHOX2B PIDD1 PLK1 PPARD PRC1 PUF60 RAB1A RAB5A RPE RTCA SCRIB SLC4A1 SOS1 SRP19 TNNC1 TNNI3 TP53

Set: binary
